platelet aggregation
Canis lupus familiaris, Gene Ontology annotations

The adhesion of one platelet to one or more other platelets via adhesion molecules.

Identifier: GO:0070527
Synonyms: blood platelet aggregation
Parent terms: is a homotypic cell-cell adhesion; part of platelet activation
Aspect: biological process
Evidence codes: IBA biological aspect of ancestor; IEA electronic annotation

Genes annotated directly (1):
- BLOC1S4 (biogenesis of lysosomal organelles complex 1 subunit 4): involved in, IBA

Genes annotated directly: involved in, IEA (14):
ANGPTL6, ENTPD1, FGL1, FGL2, FIBP, GATA1, P2RY12, PDGFRA, PEAR1, RAP2B, SLC6A4, STXBP3, TUBB1, TYRO3

Genes annotated directly: involved in, IBA; IEA (6):
- FERMT3 (FERM domain containing kindlin 3)
- FGA (fibrinogen alpha chain)
- FGB (fibrinogen beta chain)
- FGG (fibrinogen gamma chain)
- ITGB3 (integrin subunit beta 3)
- UBASH3B (ubiquitin associated and SH3 domain containing B)
